# GPS1

Organism: Homo sapiens
Source: miEAA, NPInter mature

microRNAs (8):
- hsa-miR-216a-3p
- hsa-miR-3184-3p
- hsa-miR-331-3p
- hsa-miR-342-3p
- hsa-miR-4254
- hsa-miR-665
- hsa-miR-874-3p
- hsa-miR-93-3p
